# PMC3010252__F1

Organism: Homo sapiens
Source: Harmonizome dataset PFOCR Pathway Figure Associations 2023
Set type: pathway

Disorders of dysregulated signal traffic through the RAS-MAPK pathway: phenotypic spectrum and molecular mechanisms (Pathway Figure Optical Character Recognition, )

Genes (12):
BRAF, CS, GRB2, HRAS, KRAS, NF1, NRAS, PTPN11, RAF1, SHOC2, SOS1, SPRED1

Study: PMC3010252
Link: https://pfocr.wikipathways.org/figures/PMC3010252__F1.html
